NUDHL1_HAEMATOPOIETIC_AND_LYMPHOID_TISSUE
Homo sapiens, Harmonizome dataset CCLE Cell Line Proteomics

Diffuse Large B-Cell Lymphoma, NOS cell line (Cancer Cell Line Encyclopedia)

Link: https://depmap.org/portal/cell_line/NUDHL1_HAEMATOPOIETIC_AND_LYMPHOID_TISSUE
Set type: cell line
Association: gene-cell line associations by differential expression of genes across cell lines
Measurement: protein expression by mass spectrometry

Genes (328):
BCAT2, LIMK2, SYNPO2, RECQL4, ELAPOR1, TRIM16, HSBP1, ANXA3, GPN2, GATA2, MINDY3, RFLNB, ROR1, NDC1, IPO11, BLTP1, SPINT1, MANEA, MCM8, NME4, DECR2, CERS6, NTAQ1, TBC1D17, ARL1,
SEMA3A, DPYSL3, AK1, DHCR24, NFIC, ARG2, GZF1, RBMY1B, RCL1, STMN3, TRIOBP, RAB13, RND3, TOR1A, OGDH, ATL2, PLXNA2, SERGEF, STX12, MX2, PRXL2A, CFI, SCML2, UNG, CARD19,
HDGFL3, IDH3G, CAV1, SIL1, VPS13C, PBX1, ADD3, CRAT, SARAF, CLSPN, FCHSD1, PRSS8, CCT3, GSTT1, SGPL1, TRMT61B, RASSF7, FCHO2, JAG2, PGRMC1, FHL2, ESD, SNX24, ATAD3A, SNRNP35,
SLC17A5, PSTPIP2, PLXNA3, PRPF40A, P4HA2, ATP1B1, WASHC4, NDUFS4, UQCRB, CDK6, ABHD4, COL5A1, SORBS2, MGAT1, ARHGEF40, GOLGB1, ATP1B3, WDR33, USP6NL, PLEC, SDC1, TTC21B, CASP6, STAU2, SRCIN1,
SLC25A15, RASAL1, SLC25A25, MCMBP, TBC1D7, CEP295, MRPL58, SLIT1, SNRPG, RGS10, LIFR, AUTS2, COX5A, SPTLC1, SLC25A17, COQ6, ACY1, KCTD18, TMEM11, MYO19, RPL17, CNTNAP1, BOLA2, ACAD10, TRA2A,
SUMF2, CRTAP, PHF1, BST1, COG3, OTUD3, MBNL1, APEH, DDX28, RBL2, GCC2, FZD1, OPA3, CLGN, AXL, WDR13, PIGO, GSTK1, MRPS11, TAFAZZIN, DSCC1, CCNT2, SACS, DAD1, MRPL19,
SVIL, MAT1A, ADGRG1, HUS1, LGALS3, NFKBIL1, NUSAP1, CRIM1, NCOA5, C1GALT1C1, EDEM3, PAAF1, IGFBP4, LPGAT1, FLNB, CENPN, CSNK1A1, BCL2L15, RGP1, DPYSL4, BDH2, ERBB3, KDM3B, CPTP, KMT5A,
CHID1, PCCB, PHLDB2, SPATS2L, IQGAP1, NKX2-1, LPIN2, GLTP, GBA1, SNX7, AUH, TUBB4A, ZNF496, SNRPF, UPF3B, RUSF1, LRATD2, SMARCE1, COPB1, GRB7, EPB41L2, ACTN4, AASS, TJP2, DNAJC6,
VPS37A, RUVBL1, CLSTN1, ITGA3, TGOLN2, ZNF770, TNIK, CCN1, ASCC3, NFIX, YY1AP1, QPCTL, SLC39A11, EXOSC5, PPP1R11, FAHD2B, OSMR, GDPD1, TTC39C, NCAPD3, RAI14, ETFDH, VPS26A, LONP2, BCL3,
SLC25A1, PXN, GXYLT1, TMED4, NCDN, ALDH7A1, CSRP2, PRRC2B, VPS52, SHROOM3, CHMP2A, ZFP64, TPM1, SEC11A, NPC1, OSGEP, ABCF3, CSGALNACT2, ATL3, FANCD2, SCO2, SDSL, KLHL12, SPINT2, GAS2L1,
AFDN, TMED3, BTBD2, PRKCE, RPS10, AMPD3, PEX1, TMEM205, ARHGAP32, GNPDA1, TIMM29, SCEL, DHX9, MMP14, TAGLN3, ERMP1, HMGXB3, CXADR, DTNB, COBL, ARMCX2, PAK1IP1, TM9SF2, STX6, APH1A,
ATP5MK, DENND11, CYFIP2, AIFM2, NES, CDCA8, U2AF1, KIAA0586, SAE1, POLR2E, CORO1B, INSR, ASH1L, DVL1, NOL10, CD109, MAN1A2, TRIM29, RAB6A, ARID4A, GSS, OS9, AKAP12, ACAD9, NUP42,
MED15, TUBG2, TCIRG1, RTN4, CDC50A, DNAH5, SMG8, CHKB, MRNIP, VPS45, RPL14, RPP14, DDX42, GEMIN5, PLBD1, BAZ1A, PPM1B, GPD2, CCDC71L, RBM25, TTC3, CTTN, MYO5C, PTPRK, IFFO1,
PACS1, SNX19, RFX2
